Organism: Macaca mulatta
Source: Gene Ontology annotations
Aspect: biological process
Evidence codes: IEA electronic annotation

Genes annotated directly (2):
- KCNK10 (potassium two pore domain channel subfamily K member 10): involved in, IEA
- KCNK4 (potassium two pore domain channel subfamily K member 4): involved in, IEA

GO term: cellular response to arachidonate
Any process that results in a change in state or activity of a cell (in terms of movement, secretion, enzyme production, gene expression, etc.) as a result of an arachidonic acid stimulus.
Identifier: GO:1904551
Synonyms: cellular response to arachidonic acid
Parent terms: is a cellular response to fatty acid; is a response to arachidonate
